spine apparatus (GO:0097444)
Homo sapiens, miEAA, GO Annotations indirect mature

microRNAs (17):
- hsa-miR-1298-5p
- hsa-miR-130b-5p
- hsa-miR-3620-3p
- hsa-miR-6867-5p
- hsa-miR-330-3p
- hsa-miR-339-5p
- hsa-miR-4311
- hsa-miR-6835-3p
- hsa-miR-10b-5p
- hsa-miR-574-5p
- hsa-miR-6871-3p
- hsa-miR-4433a-5p
- hsa-miR-4433b-5p
- hsa-miR-6818-5p
- hsa-miR-4693-3p
- hsa-miR-10a-5p
- hsa-miR-6748-3p
